# beta-Cell Destruction through Cytokines in Diabetes Mellitus

Organism: Homo sapiens
Source: Enrichr library Elsevier Pathway Collection
Set type: genes taking part in a curated pathway
Resource: http://www.transgene.ru/disease-pathways/

Genes (57):
- JAK1 (Janus kinase 1)
- APAF1 (apoptotic peptidase activating factor 1)
- IRAK1 (interleukin 1 receptor associated kinase 1)
- IL1B (interleukin 1 beta)
- RAC1 (Rac family small GTPase 1)
- MAPK14 (mitogen-activated protein kinase 14)
- CASP9 (caspase 9)
- NFATC1 (nuclear factor of activated T cells 1)
- CEBPB (CCAAT enhancer binding protein beta)
- MAFA (MAF bZIP transcription factor A)
- CASP2 (caspase 2)
- FOS (Fos proto-oncogene, AP-1 transcription factor subunit)
- CYCS (cytochrome c, somatic)
- JAK2 (Janus kinase 2)
- CASP8 (caspase 8)
- TNFRSF1A (TNF receptor superfamily member 1A)
- JUN (Jun proto-oncogene, AP-1 transcription factor subunit)
- IFNGR2 (interferon gamma receptor 2)
- CCL2 (C-C motif chemokine ligand 2)
- IFNG (interferon gamma)
- STAT1 (signal transducer and activator of transcription 1)
- MAP2K2 (mitogen-activated protein kinase kinase 2)
- TRADD (TNFRSF1A associated via death domain)
- BAX (BCL2 associated X, apoptosis regulator)
- HMOX1 (heme oxygenase 1)
- TRAF2 (TNF receptor associated factor 2)
- MAPK8 (mitogen-activated protein kinase 8)
- NFKBIA (NFKB inhibitor alpha)
- BCL2 (BCL2 apoptosis regulator)
- IKBKB (inhibitor of nuclear factor kappa B kinase subunit beta)
- PDPK1 (3-phosphoinositide dependent protein kinase 1)
- MAP2K4 (mitogen-activated protein kinase kinase 4)
- TNFRSF1B (TNF receptor superfamily member 1B)
- MAP3K1 (mitogen-activated protein kinase kinase kinase 1)
- MYD88 (MYD88 innate immune signal transduction adaptor)
- MAP2K1 (mitogen-activated protein kinase kinase 1)
- IRAK4 (interleukin 1 receptor associated kinase 4)
- SLC2A2 (solute carrier family 2 member 2)
- MAP3K14 (mitogen-activated protein kinase kinase kinase 14)
- IFNGR1 (interferon gamma receptor 1)
- MAP3K7 (mitogen-activated protein kinase kinase kinase 7)
- AKT1 (AKT serine/threonine kinase 1)
- MAPK1 (mitogen-activated protein kinase 1)
- TNFAIP3 (TNF alpha induced protein 3)
- IL1R1 (interleukin 1 receptor type 1)
- ATF2 (activating transcription factor 2)
- CASP3 (caspase 3)
- KCNJ11 (potassium inwardly rectifying channel subfamily J member 11)
- MAP2K3 (mitogen-activated protein kinase kinase 3)
- NOS2 (nitric oxide synthase 2)
- BAD (BCL2 associated agonist of cell death)
- MAP2K6 (mitogen-activated protein kinase kinase 6)
- MAP2K7 (mitogen-activated protein kinase kinase 7)
- TNF (tumor necrosis factor)
- TRAF6 (TNF receptor associated factor 6)
- BCL2L1 (BCL2 like 1)
- IL1RAP (interleukin 1 receptor accessory protein)
